Disease: Distal upper limb muscle weakness
Species: Homo sapiens
Database: DisGeNET, all sources
UMLS: C3150620
Class: Finding

Score 0.1 to 0.3 (13):
- FLNC (filamin C)
- HARS1 (histidyl-tRNA synthetase 1)
- IGHMBP2 (immunoglobulin mu DNA binding protein 2)
- MME (membrane metalloendopeptidase)
- MPV17 (mitochondrial inner membrane protein MPV17)
- RYR1 (ryanodine receptor 1)
- TIA1 (TIA1 cytotoxic granule associated RNA binding protein)
- TTN (titin)
- DYSF (dysferlin)
- HSPB3 (heat shock protein family B (small) member 3)
- VPS13A (vacuolar protein sorting 13 homolog A)
- GMPPB (GDP-mannose pyrophosphorylase B)
- ADSS1 (adenylosuccinate synthase 1)
